Organism: Saccharomyces cerevisiae S288C
Source: Gene Ontology annotations
Aspect: molecular function
Evidence codes: IBA biological aspect of ancestor; IDA direct assay; IEA electronic annotation; RCA reviewed computational analysis

Genes annotated directly (1):
- GNA1: enables, IDA PMID:9867860; IEA; IBA; RCA (part of UDP-N-acetylglucosamine biosynthetic process; occurs in cytosol; has input D-glucosamine 6-phosphate; has input acetyl-CoA; has output coenzyme A)

GO term: glucosamine 6-phosphate N-acetyltransferase activity
Catalysis of the reaction: D-glucosamine 6-phosphate + acetyl-CoA = N-acetyl-D-glucosamine 6-phosphate + CoA + H+.
Identifier: GO:0004343
Synonyms: glucosamine-phosphate N-acetyltransferase activity
Parent terms: is a N-acetyltransferase activity
